Regulon: WRKY21 binding targets
Species: Arabidopsis thaliana
Database: Plant Cistrome DAP-seq (O'Malley et al. 2016)
Family: WRKY
Product: WRKY DNA-binding protein 21
GEO sample: GSM1925692
Assay: DAP-seq on PCR-amplified, unmethylated leaf genomic DNA
Peaks: 738
Target rule: peak summit from 1,000 bp upstream to 200 bp downstream of the gene start

Genes with a peak near their start (306):
AT1G50180, AT1G64385, OCT6, AT1G13550, AT1G45238, AT1G30780, AT5G16170, AT3G20380, ATL15, AT1G54700, AT3G57700, AT2G33890, IWS1, AT1G52200, AT2G29995, AT2G01010, PPI2, CNGC17, AT3G46280, AT1G23510, PERK9, AGP6, AT2G36440, AT2G43580, DABB1,
MSRB2, NPR4, AT5G55055, AT4G16195, CRK15, LEA14, AT5G60280, AT1G72060, AT3G57960, AT1G53350, ESP, ATPMEPCRC, AT1G77730, AT1G05700, PEX19-1, AT3G45180, ALPHA-VPE, AT5G36930, VCL1, AT1G67635, CYP705A8, AT2G46150, AUG1, AT2G43620, GA2OX4,
AT1G16100, LSF1, AT1G36970, AT3G03500, FLS4, AT4G21240, TOP3A, AT5G18360, AT3G12040, AT2G43630, AT2G37780, AT3G01513, ACLA-3, NIP3;1, AT3G21940, AT1G51820, AT1G11490, AT1G28950, SDR5, AT2G14878, ATMND1, AT1G19380, AT5G24040, AT2G01023, AT1G53370,
AT2G16586, AT1G16930, ACLA-1, CYP71B2, AT1G45240, MKS1, AT1G49032, AT2G08986, AT1G47497, MYB41, AT3G12900, AT5G55100, AT2G27590, AT4G25580, AT3G06142, CYP71B7, EDA8, AT1G06330, CXE20, AT2G17760, AT3G04721, PR4, AT1G33610, AT5G48657, AT2G35910,
AT4G17998, AT1G24330, AT3G41979, AT3G58610, GSR 1, AT4G27840, AT1G80450, AT4G18000, VSR6, CBP60G, MYB23, CNGC3, CYCA2;3, AT1G63740, AT3G09060, AT5G67410, RPM1, PROT2, ILL3, AT1G71691, UVR8, ACD6, AT1G59910, AT1G28850, LPA1,
AT3G47110, AT5G36925, AT2G22650, AT1G51370, AT1G51823, AT5G41170, AT5G25450, AT3G19430, CRK11, CBL7, WAKL6, ATB' GAMMA, AT1G17850, AT2G27660, AT5G40590, AT1G48640, AT5G59680, UBC33, ATSYTF, AT4G34420, AT1G34320, SCPL19, PLL2, AT2G40113, RLK1,
AT5G04920, AT1G26100, AT2G33780, BIA1, EXO70H2, AT5G18500, AT5G62420, AT1G28840, BSL1, AT3G09030, EPF1, AT1G28870, WAKL4, PUP8, AT5G41100, AT5G55060, AT1G66780, AT2G32520, AT3G46990, ABCB11, AT5G06480, AT1G68872, AT5G59260, AT2G33900, AT1G28930,
AT1G17860, emb2739, AT2G22230, CARB, LUL4, AT5G40595, AT4G15563, AT2G42060, NSL1, POLA2, MMD1, WAKL5, AT1G53635, AT1G11500, AT4G20770, AT2G39518, AT2G39415, AT1G30550, ATSAC1B, AT5G25440, AT1G02360, AT5G44470, AT3G13594, PER4, AT2G28270,
AT3G58600, GPAT4, HEMA2, AT2G39420, AT3G59695, AT3G15357, GAMMA-H2AX, AT5G47980, CIPK13, emb2746, LUH, NiaP, FCLY, EP3, AT1G31220, RIN13, AT2G33910, MPK17, AT5G23989, OASA2, TBL30, AT1G23710, G6PD4, AT5G54760, CYP81D3,
AT3G01961, RKP, GER2, AT3G18450, AT1G28860, AKR4C10, CAD6, AT1G28940, RABA1b, AT5G12120, AT5G60530, AT2G39980, AT1G69980, AT2G34930, AT2G37310, AT1G53366, AT1G27180, IRT1, AT5G44910, AT5G10340, AT3G02790, AT4G32360, AT1G07175, AT4G24310, AT4G30640,
EMB3137, PHT4;3, GH9B16, AT2G44220, AT1G19210, AT1G51790, AT2G32090, AT1G26690, PDE149, AT5G23340, AT1G51860, AT1G05575, PLL3, TTA1, AT1G33880, CRK10, AT1G65486, RECA1, AT1G51850, AT5G09630, AT3G24610, AT1G65500, HLECRK, ABCI12, CK1,
AT5G53110, RPS2, AT1G25460, AT4G27620, ARI16, STT3A, AT5G59990, LECRKA4.1, AT5G57230, CYP81D7, AT1G05450, LYK5, AT5G63168, AT1G65690, AT2G23200, TI1, AT4G03460, AT2G24130, VSR5, AT4G24300, UPS1, WRKY29, MVD1, RHS19, AT3G21650,
AT1G67930, AT2G46915, ABCG41, AT1G30720, DLAH, AT3G51340
